Disease: Hyperosmolality
Species: Homo sapiens
Database: DisGeNET, all sources
UMLS: C0268009
Class: Disease or Syndrome

Score below 0.1, mostly text-mined (10):
AVP, NFAT5, ANGPT1, BDNF, CBS, CCN2, TM7SF2, TRPV1, ABCB6, IL33
